# cataract 30

Organism: Homo sapiens
Source: Alliance of Genome Resources disease annotations
Evidence codes: IAGP association of genotype and phenotype; IEA electronic annotation

A cataract that has material basis in heterozygous mutation in the VIM gene on chromosome 10p13.

Associated genes (1):
- VIM (vimentin): implicated, IAGP | implicated via orthology, IEA based on Vim (Mmu)

Identifier: DOID:0110248
Synonyms: CATARACT 30, MULTIPLE TYPES; Cataract 30, pulverulent; cataract Coppock-like; Cataract, Nuclear Diffuse Nonprogressive; CTRCT30; Dusty cataract
Parent terms: is a autosomal dominant disease; is a cataract
